Organism: Homo sapiens
Source: Rat Genome Database Pathway Ontology annotations
Evidence codes: ISO sequence orthology; TAS traceable author statement

Genes annotated directly (13):
- APOB (apolipoprotein B): TAS PMID:16011471
- APOC3 (apolipoprotein C3): TAS PMID:10073946
- APOBEC1 (apolipoprotein B mRNA editing enzyme catalytic subunit 1): TAS PMID:16011471
- APOE (apolipoprotein E): TAS PMID:16011471
- APOA1 (apolipoprotein A1): TAS PMID:16011471
- APOA4 (apolipoprotein A4): TAS PMID:16011471
- APOC2 (apolipoprotein C2): TAS PMID:10073946
- APOA5 (apolipoprotein A5): TAS PMID:16011471
- LIPC (lipase C, hepatic type): TAS PMID:12642787
- APOA2 (apolipoprotein A2): TAS PMID:16011471
- APOC1 (apolipoprotein C1): TAS PMID:10073946
- LPL (lipoprotein lipase): TAS PMID:12483461
- SCARB1 (scavenger receptor class B member 1): ISO PMID:14657200

Further genes annotated to more specific terms (7):
- CETP (cholesteryl ester transfer protein)
- PLTP (phospholipid transfer protein)
- CAV2 (caveolin 2)
- CYP27A1 (cytochrome P450 family 27 subfamily A member 1)
- CAV1 (caveolin 1)
- ABCA1 (ATP binding cassette subfamily A member 1)
- LCAT (lecithin-cholesterol acyltransferase)

Pathway: lipoprotein metabolic pathway
Those metabolic reactions involved in the synthesis, utilization and/or degradation of lipoproteins - any of the protein-lipid complexes. In the blood, lipoproteins carry fats essential for the cell. Genetic variability and environmental (nongenetic) factors contribute to alterations in the homeostasis of lipid metabolic pathways and constitute cardiovascular disease risk.
Identifier: PW:0000482
Parent terms: is a lipid metabolic pathway
Child terms with annotated genes: altered lipoprotein metabolic pathway (8); reverse cholesterol transport pathway (10)
